# steroid 11-beta-monooxygenase activity

Organism: Xenopus tropicalis
Source: Gene Ontology annotations
Aspect: molecular function
Evidence codes: IEA electronic annotation

Catalysis of the reaction: a steroid + reduced adrenal ferredoxin + O2 = an 11-beta-hydroxysteroid + oxidized adrenal ferredoxin + H2O.

Genes annotated directly (1):
- cyp11b1 (cytochrome P450 family 11 subfamily B member 1): enables, IEA

Identifier: GO:0004507
Synonyms: steroid 11-beta-hydroxylase activity
Parent terms: is a steroid hydroxylase activity; is a oxidoreductase activity, acting on paired donors, with incorporation or reduction of molecular oxygen, reduced iron-sulfur protein as one donor, and incorporation of one atom of oxygen
